Organism: Mus musculus
Source: Rat Genome Database disease ontology annotations
Evidence codes: IAGP association of genotype and phenotype; ISO sequence orthology

Genes annotated directly (1):
- Dhcr24 (24-dehydrocholesterol reductase): IAGP from MouseDO; ISO from OMIM; ISO from ClinVar PMID:11519011; 1 more

Disease: desmosterolosis
A lipid metabolism disorder characterized by multiple congenital anomalies, developmental delay, intellectual disability, and elevated levels of the cholesterol precursor desmosterol that has material basis in homozygous or compound heterozygous mutation in the DHCR24 gene on chromosome 1p32.
Identifier: DOID:0070654
Synonyms: DHCR24-related condition
Parent terms: is a autosomal recessive disease; is a syndromic intellectual disability; is a lipid metabolism disorder; is a Multiple Abnormalities
